Organism: Mus musculus
Source: miEAA, miRWalk GO mature

microRNAs (10):
mmu-miR-30e-5p mmu-miR-425-5p mmu-miR-9-5p mmu-miR-433-3p mmu-miR-362-5p mmu-miR-96-5p mmu-miR-142a-3p mmu-miR-34b-5p mmu-miR-15a-5p mmu-miR-101a-3p

microRNA set: GO0046685 response to arsenic containing substance
